Organism: Homo sapiens
Source: Harmonizome dataset GeneRIF Biological Term Annotations
Set type: biological term
Association: gene-biological term associations from literature-supported statements describing functions of genes
Measurement: association by literature curation

Genes (74):
DVL1 AOX1 TFRC IL6 AVPR2 SPINK1 CRP HSD3B2 CCND1 EGFR GNAS CFH PPARG DVL3 NRG1 LACRT AOC3 VEGFA PTGDS TNNI3 BEST1 ARSA IGH CYP2C8 CNTNAP2
HFE HSD11B1 DVL2 CST3 KIR2DL3 HMGB1 SCD HBA1 SLC2A9 AKT1 DAPK1 ABCA4 CDKN2A BDNF B2M ADAMTS13 PEX1 ESR1 CA2 SLC6A1 HOXB13 TP53 HLA-B SLCO1B1 HSD3B1
CHRNA4 IRS1 FOXP2 HBB BRCA1 CHRNB2 MC4R MMP2 SHBG SGCG TAS2R38 PON1 SERPINC1 MUTYH SLC25A13 NR4A2 CYP19A1 TP53BP1 ATM CYP2D6 ALB GBA1 REN ASMT

Set: estimate
